Acute Deep Venous Thrombosis
Homo sapiens, Harmonizome dataset DisGeNET Gene-Disease Associations

Link: https://www.disgenet.org/browser/0/1/0/C3536663
Set type: disease
Association: gene-disease associations curated from genetic association studies
Measurement: genetic association by data aggregation from genome-wide association and other genetic association studies

Genes (11):
TLR9, HABP2, ITGAM, ITGAL, VWF, PROC, F5, CRP, TFPI, ITGB2, ITGAX
